Organism: Canis lupus familiaris
Source: Gene Ontology annotations
Aspect: biological process
Evidence codes: IEA electronic annotation

Genes annotated directly (1):
- AOAH (acyloxyacyl hydrolase): involved in, IEA

GO term: lipopolysaccharide catabolic process
The chemical reactions and pathways resulting in the breakdown of lipopolysaccharides, any of a group of related, structurally complex components of the outer membrane of Gram-negative bacteria.
Identifier: GO:0009104
Synonyms: lipopolysaccharide breakdown; lipopolysaccharide catabolism; lipopolysaccharide degradation; LPS catabolic process
Parent terms: is a lipopolysaccharide metabolic process; is a macromolecule catabolic process; is a lipid catabolic process; is a carbohydrate derivative catabolic process
